Disease: spondylocostal dysostosis 4
Species: Homo sapiens
Database: Rat Genome Database disease ontology annotations
Description: A spondylocostal dysostosis that has material basis in heterozygous or compound homozygous mutation in the HES7 gene on chromosome 17p13.1.
Identifier: DOID:0112364
Synonyms: HES7-RELATED CONDITION; SCDO4; spondylocostal dysostosis 4, autosomal recessive
Parent terms: is a Spondylocostal Dysostosis, Autosomal Recessive
Evidence codes: IAGP association of genotype and phenotype; ISS sequence or structural similarity

Genes annotated directly (1):
- HES7 (hes family bHLH transcription factor 7): IAGP from ClinVar; IAGP from OMIM; IAGP from ClinVar PMID:20087400; 4 more
